musculoskeletal movement
Homo sapiens, Harmonizome dataset GO Biological Process Annotations

The movement of an organism or part of an organism using mechanoreceptors, the nervous system, striated muscle and/or the skeletal system. (Gene Ontology, GO_0050881)

Link: http://amigo.geneontology.org/amigo/term/GO:0050881
Set type: biological process
Association: gene-biological process associations from curated gene annotations
Measurement: association by literature curation

Genes (13):
- ASCL1 (achaete-scute family bHLH transcription factor 1)
- CACNA1A (calcium voltage-gated channel subunit alpha1 A)
- CHRNA1 (cholinergic receptor nicotinic alpha 1 subunit)
- CHRND (cholinergic receptor nicotinic delta subunit)
- CLN8 (CLN8 transmembrane ER and ERGIC protein)
- DRD3 (dopamine receptor D3)
- GIGYF2 (GRB10 interacting GYF protein 2)
- HIPK2 (homeodomain interacting protein kinase 2)
- ITPR1 (inositol 1,4,5-trisphosphate receptor type 1)
- SPR (sepiapterin reductase)
- TSHZ3 (teashirt zinc finger homeobox 3)
- VPS54 (VPS54 subunit of GARP complex)
- VTI1A (vesicle transport through interaction with t-SNAREs 1A)
